lipid droplet formation
Homo sapiens, Gene Ontology annotations

A process that results in the assembly, arrangement of constituent parts of a lipid droplet.

Identifier: GO:0140042
Synonyms: adiposome formation; lipid body formation; lipid particle formation
Parent terms: is a lipid droplet organization; is a membraneless organelle assembly; part of lipid storage
Aspect: biological process
Evidence codes: IBA biological aspect of ancestor; IDA direct assay; IEA electronic annotation; IMP mutant phenotype; ISS sequence or structural similarity

Genes annotated directly (17):
- ADIG (adipogenin): involved in, ISS
- AUP1 (AUP1 lipid droplet regulating VLDL assembly factor): involved in, IMP PMID:21857022
- BSCL2 (BSCL2 lipid droplet biogenesis associated, seipin): involved in, IMP PMID:27564575; IMP PMID:27879284; IDA PMID:31178403; IDA PMID:31708432
- CDS1 (CDP-diacylglycerol synthase 1): involved in, IMP PMID:26946540; IMP PMID:31548309; IBA; IEA
- CDS2 (CDP-diacylglycerol synthase 2): involved in, IMP PMID:26946540; IMP PMID:31548309; IBA; IEA
- DAB2IP (DAB2 interacting protein): involved in, IMP PMID:29156729
- FITM1 (fat storage inducing transmembrane protein 1): involved in, ISS; IBA; IEA
- FITM2 (fat storage inducing transmembrane protein 2): involved in, IMP PMID:32915949; ISS; IBA; IEA
- LDAF1 (lipid droplet assembly factor 1): involved in, IMP PMID:31708432
- MOSPD2 (motile sperm domain containing 2): involved in, IDA PMID:35389430
- PISD (phosphatidylserine decarboxylase): involved in, IMP PMID:33593792
- PLA2G4C (phospholipase A2 group IVC): involved in, IMP PMID:28336330
- RAB40C (RAB40C, member RAS oncogene family): involved in, IMP PMID:29156729
- RNF213 (ring finger protein 213): involved in, IDA PMID:30705059
- SMIM22 (small integral membrane protein 22): involved in, IMP PMID:29765154
- SQLE (squalene epoxidase): involved in, IMP PMID:29765154
- ZFYVE1 (zinc finger FYVE-type containing 1): involved in, IMP PMID:30970241; IBA; IEA
